Organism: Rattus norvegicus
Source: Alliance of Genome Resources disease annotations
Evidence codes: IDA direct assay; IEA electronic annotation

Associated genes (7):
- Il1b (interleukin 1 beta): implicated, IDA PMID:23134838
- Cd40lg (CD40 ligand): marker via orthology, IEA based on CD40LG (Hsa)
- Ccl20 (C-C motif chemokine ligand 20): marker via orthology, IEA based on CCL20 (Hsa)
- Ccl2 (C-C motif chemokine ligand 2): marker via orthology, IEA based on CCL2 (Hsa)
- Ccl12 (C-C motif chemokine ligand 12): marker via orthology, IEA based on CCL2 (Hsa)
- Plaur (plasminogen activator, urokinase receptor): marker via orthology, IEA based on PLAUR (Hsa)
- Cd40 (CD40 molecule): marker via orthology, IEA based on CD40 (Hsa)

Disease: Lyme disease
A primary bacterial infectious disease that results in infection, has material basis in Borrelia burgdorferi, which is transmitted by blacklegged tick (Ixodes scapularis) or transmitted by western blacklegged tick (Ixodes pacificus). The infection has symptom fever, has symptom headache, has symptom fatigue, and has symptom skin rash called erythema migrans. If left untreated, infection can spread to joints, the heart, and the nervous system.
Identifier: DOID:11729
Synonyms: Bannwarth syndrome; Bannworth's syndrome; Lyme arthritis; Lyme borreliosis; neuroborreliosis; neurological Lyme disease
Parent terms: is a primary bacterial infectious disease; is a Tick-Borne Diseases; is a Borrelia Infections
